Signaling events mediated by focal adhesion kinase
Mus musculus, NCI-Nature Pathway Interaction Database, Enrichment Map gene sets

Note: members projected from human orthologs

Genes (58):
- Rock2 (Rho-associated coiled-coil containing protein kinase 2)
- Acta1 (actin alpha 1, skeletal muscle)
- Plcg1 (phospholipase C, gamma 1)
- Tln1 (talin 1)
- Ccnd1 (cyclin D1)
- Grb2 (growth factor receptor bound protein 2)
- Vcl (vinculin)
- Sh3gl1 (SH3-domain GRB2-like 1)
- Pak1 (p21 (RAC1) activated kinase 1)
- Git2 (GIT ArfGAP 2)
- Arhgef7 (Rho guanine nucleotide exchange factor)
- Rhoa (ras homolog family member A)
- Rapgef1 (Rap guanine nucleotide exchange factor (GEF) 1)
- Rras (RAS oncogene related)
- Wasl (WASP like actin nucleation promoting factor)
- Dock1 (dedicator of cytokinesis 1)
- Src (src proto-oncogene, non-receptor tyrosine kinase)
- Mapk8ip3 (mitogen-activated protein kinase 8 interacting protein 3)
- Bcar1 (breast cancer anti-estrogen resistance 1)
- Yes1 (YES proto-oncogene 1, Src family tyrosine kinase)
- Jun (Jun proto-oncogene, AP-1 transcription factor subunit)
- Nck1 (non-catalytic region of tyrosine kinase adaptor protein 1)
- Fyn (Fyn proto-oncogene, Src family tyrosine kinase)
- Raf1 (Raf1 proto-oncogene, serine/threonine kinase)
- Pxn (paxillin)
- Ptpn21 (protein tyrosine phosphatase, non-receptor type 21)
- Map2k4 (mitogen-activated protein kinase kinase 4)
- Mapk9 (mitogen-activated protein kinase 9)
- Ptk2 (PTK2 protein tyrosine kinase 2)
- Crk (Crk proto-oncogene, adaptor protein)
- Mapk8 (mitogen-activated protein kinase 8)
- Grb7 (growth factor receptor bound protein 7)
- Sos1 (SOS Ras/Rac guanine nucleotide exchange factor 1)
- Map2k1 (mitogen-activated protein kinase kinase 1)
- Nck2 (non-catalytic region of tyrosine kinase adaptor protein 2)
- Arhgef11 (Rho guanine nucleotide exchange factor 11)
- Arhgap35 (Rho GTPase activating protein 35)
- Actn1 (actinin, alpha 1)
- Arhgef28 (Rho guanine nucleotide exchange factor 28)
- Pik3r1 (phosphoinositide-3-kinase regulatory subunit 1)
- Ets1 (Ets proto-oncogene 1, transcription factor)
- Mapk1 (mitogen-activated protein kinase 1)
- Klf8 (Kruppel-like transcription factor 8)
- Itga5 (integrin alpha 5 (fibronectin receptor alpha))
- Capn2 (calpain 2)
- Itgb5 (integrin beta 5)
- Asap1 (ArfGAP with SH3 domain, ankyrin repeat and PH domain1)
- Itgb1 (integrin beta 1 (fibronectin receptor beta))
- Arhgap26 (Rho GTPase activating protein 26)
- Elmo1 (engulfment and cell motility 1)
- Itgav (integrin alpha V)
- Rap1b (RAS related protein 1b)
- Pik3ca (phosphatidylinositol-4,5-bisphosphate 3-kinase catalytic subunit alpha)
- Braf (B-Raf proto-oncogene, serine/threonine kinase)
- Rasa1 (RAS p21 protein activator 1)
- Rap1a (Rap1a member of RAS oncogene family)
- Rac1 (Rac family small GTPase 1)
- Bmx (BMX non-receptor tyrosine kinase)
